# arachidonate secretion

Organism: Sus scrofa
Source: Gene Ontology annotations
Aspect: biological process
Evidence codes: IDA direct assay; IEA electronic annotation

The controlled release of arachidonic acid from a cell or a tissue.

Genes annotated directly: involved in, IEA (21):
- A0A5G2R3N8
- ACE (angiotensin I converting enzyme)
- BDKRB2 (bradykinin receptor B2)
- DRD3 (dopamine receptor D3)
- DRD4 (dopamine receptor D4)
- NMUR2 (neuromedin U receptor 2)
- OC90 (otoconin 90)
- P04416
- PLA2G10
- PLA2G12A (phospholipase A2 group XIIA)
- PLA2G12B (phospholipase A2 group XIIB)
- PLA2G1B (phospholipase A2 group IB)
- PLA2G2A (phospholipase A2 group IIA)
- PLA2G2C (phospholipase A2 group IIC)
- PLA2G2D (phospholipase A2 group IID)
- PLA2G2E (phospholipase A2 group IIE)
- PLA2G2F (phospholipase A2 group IIF)
- PLA2G3 (phospholipase A2 group III)
- PLA2G5 (phospholipase A2 group V)
- PNPLA8 (patatin like phospholipase domain containing 8)
- PROCA1 (protein interacting with cyclin A1)

Shown not to apply (1):
- PLA2G1B : involved in, IDA PMID:15528384

Identifier: GO:0050482
Synonyms: arachidonic acid secretion
Parent terms: is a icosanoid secretion; is a arachidonate transport
